Organism: Mus musculus
Source: MSigDB 2026.2.Mm, Mammalian Phenotype Ontology

Members (15):
Aqp4, Cckbr, Cd81, Cyfip2, Dlg4, Drd1, Gprasp1, Gprin3, Grm5, Ppp1r1b, Psmc5, Rps6ka5, Serpina6, Slc18a2, Slc6a2

Gene set: MP_IMPAIRED_BEHAVIORAL_RESPONSE_TO_COCAINE
decreased sensitivity to cocaine resulting in a behavioral response, such as induced hyperactivity or stereotypic behavior, or increased dosage threshold for the appearance of the behavioral response
Exact source: MP:0009758
